Organism: Mus musculus
Source: Gene Ontology annotations
Aspect: biological process
Evidence codes: IBA biological aspect of ancestor; IEA electronic annotation; IMP mutant phenotype; ISO sequence orthology

Genes annotated directly (2):
- Tfip11 (tuftelin interacting protein 11): involved in, IMP PMID:19857462; IEA; IBA; ISO
- Dnajc17 (DnaJ heat shock protein family (Hsp40) member C17): involved in, IBA

GO term: spliceosomal complex disassembly
Disassembly of a spliceosomal complex with the ATP-dependent release of the product RNAs, one of which is composed of the joined exons. In cis splicing, the other product is the excised sequence, often a single intron, in a lariat structure.
Identifier: GO:0000390
Synonyms: spliceosome complex disassembly
Parent terms: is a protein-RNA complex disassembly; part of mRNA splicing, via spliceosome
